Organism: Homo sapiens
Source: DSigDB
Evidence: ChEMBL activity

Targets (5):
- CYP2D6 (cytochrome P450 family 2 subfamily D member 6 (gene/pseudogene))
- CYP3A4 (cytochrome P450 family 3 subfamily A member 4)
- CYP1A2 (cytochrome P450 family 1 subfamily A member 2)
- CYP2C19 (cytochrome P450 family 2 subfamily C member 19)
- CYP2C9 (cytochrome P450 family 2 subfamily C member 9)

Compound: amoxicillin
